# PMC9614539-2021 279889 PAOLILLO TABS1 SUPPL.xlsx-ARA-R DOWN-genes

Organism: Homo sapiens
Source: Enrichr library Rummagene signatures
Set type: gene sets mined from supplementary tables of open-access papers
Resource: https://rummagene.com/

Labelled down (116):
- IL6R (interleukin 6 receptor)
- RHOBTB1 (Rho related BTB domain containing 1)
- HOXD8 (homeobox D8)
- CRIM1 (cysteine rich transmembrane BMP regulator 1)
- DPF3 (double PHD fingers 3)
- CTSG (cathepsin G)
- CAMSAP2 (calmodulin regulated spectrin associated protein family member 2)
- CHI3L1 (chitinase 3 like 1)
- ZNF32 (zinc finger protein 32)
- TBC1D16 (TBC1 domain family member 16)
- TMEM92 (transmembrane protein 92)
- B4GALNT1 (beta-1,4-N-acetyl-galactosaminyltransferase 1)
- HOXC4 (homeobox C4)
- IGFBPL1 (insulin like growth factor binding protein like 1)
- ADGRL1 (adhesion G protein-coupled receptor L1)
- MEGF6 (multiple EGF like domains 6)
- EPN2 (epsin 2)
- IFITM2 (interferon induced transmembrane protein 2)
- AK1 (adenylate kinase 1)
- LEPR (leptin receptor)
- HOXC9 (homeobox C9)
- PTGFRN (prostaglandin F2 receptor inhibitor)
- LRRC18 (leucine rich repeat containing 18)
- PXN (paxillin)
- TBC1D8 (TBC1 domain family member 8)
- PRTN3 (proteinase 3)
- UNC5B (unc-5 netrin receptor B)
- ANKEF1 (ankyrin repeat and EF-hand domain containing 1)
- GALNT3 (polypeptide N-acetylgalactosaminyltransferase 3)
- SH3RF3 (SH3 domain containing ring finger 3)
- FBN1 (fibrillin 1)
- OBSL1 (obscurin like cytoskeletal adaptor 1)
- LYST (lysosomal trafficking regulator)
- PLEKHG3 (pleckstrin homology and RhoGEF domain containing G3)
- ANKH (ANKH inorganic pyrophosphate transport regulator)
- GIMAP6 (GTPase, IMAP family member 6)
- IFITM3 (interferon induced transmembrane protein 3)
- NOL4L (nucleolar protein 4 like)
- APBA2 (amyloid beta precursor protein binding family A member 2)
- SHTN1 (shootin 1)
- PTMS (parathymosin)
- NFAM1 (NFAT activating protein with ITAM motif 1)
- FRMD4B (FERM domain containing 4B)
- RABL2B (RAB, member of RAS oncogene family like 2B)
- CELSR1 (cadherin EGF LAG seven-pass G-type receptor 1)
- ATP8A1 (ATPase phospholipid transporting 8A1)
- BMPR2 (bone morphogenetic protein receptor type 2)
- TNFRSF12A (TNF receptor superfamily member 12A)
- RUNX3 (RUNX family transcription factor 3)
- NIBAN2 (niban apoptosis regulator 2)
- FYN (FYN proto-oncogene, Src family tyrosine kinase)
- PLCB1 (phospholipase C beta 1)
- MB21D2 (Mab-21 domain containing 2)
- TAF7 (TATA-box binding protein associated factor 7)
- HS6ST3 (heparan sulfate 6-O-sulfotransferase 3)
- IL11RA (interleukin 11 receptor subunit alpha)
- PUDP (pseudouridine 5'-phosphatase)
- TESPA1 (thymocyte expressed, positive selection associated 1)
- SPRY4 (sprouty RTK signaling antagonist 4)
- H2BC13 (H2B clustered histone 13)
- PYHIN1 (pyrin and HIN domain family member 1)
- ITGA2 (integrin subunit alpha 2)
- DIPK1B (divergent protein kinase domain 1B)
- FSTL5 (follistatin like 5)
- CXXC4 (CXXC finger protein 4)
- HIP1R (huntingtin interacting protein 1 related)
- USP2 (ubiquitin specific peptidase 2)
- ABCC2 (ATP binding cassette subfamily C member 2)
- ATF5 (activating transcription factor 5)
- GIMAP4 (GTPase, IMAP family member 4)
- ARHGAP31 (Rho GTPase activating protein 31)
- NLGN3 (neuroligin 3)
- RGMB (repulsive guidance molecule BMP co-receptor b)
- BICDL1 (BICD family like cargo adaptor 1)
- KLHL13 (kelch like family member 13)
- ADGRB1 (adhesion G protein-coupled receptor B1)
- ZNF618 (zinc finger protein 618)
- CHN1 (chimerin 1)
- NECTIN1 (nectin cell adhesion molecule 1)
- MNDA (myeloid cell nuclear differentiation antigen)
- RASGRF1 (Ras protein specific guanine nucleotide releasing factor 1)
- IGFBP2 (insulin like growth factor binding protein 2)
- IL20RB (interleukin 20 receptor subunit beta)
- TRIM2 (tripartite motif containing 2)
- PJA1 (praja ring finger ubiquitin ligase 1)
- TMCC2 (transmembrane and coiled-coil domain family 2)
- HOXB9 (homeobox B9)
- GUCY1A2 (guanylate cyclase 1 soluble subunit alpha 2)
- MAP2K6 (mitogen-activated protein kinase kinase 6)
- RRM2 (ribonucleotide reductase regulatory subunit M2)
- PLCH1 (phospholipase C eta 1)
- ZBTB18 (zinc finger and BTB domain containing 18)
- FRMD3 (FERM domain containing 3)
- INPP4B (inositol polyphosphate-4-phosphatase type II B)
- UNC5C (unc-5 netrin receptor C)
- RABL2A (RAB, member of RAS oncogene family like 2A)
- TRIM58 (tripartite motif containing 58)
- CSTF2T (cleavage stimulation factor subunit 2 tau variant)
- ASS1 (argininosuccinate synthase 1)
- CC2D2A (coiled-coil and C2 domain containing 2A)
- MYO10 (myosin X)
- CMTM8 (CKLF like MARVEL transmembrane domain containing 8)
- EPB41L4B (erythrocyte membrane protein band 4.1 like 4B)
- USP27X (ubiquitin specific peptidase 27 X-linked)
- H1-10 (H1.10 linker histone)
- ADAMTS5 (ADAM metallopeptidase with thrombospondin type 1 motif 5)
- PTK7 (protein tyrosine kinase 7 (inactive))
- GPAT3 (glycerol-3-phosphate acyltransferase 3)
- STC2 (stanniocalcin 2)
- NLRP12 (NLR family pyrin domain containing 12)
- SPP1 (secreted phosphoprotein 1)
- SESN3 (sestrin 3)
- OPHN1 (oligophrenin 1)
- ZNF462 (zinc finger protein 462)
- SPNS3 (SPNS lysolipid transporter 3, sphingosine-1-phosphate (putative))
- CTSO (cathepsin O)

Study: PMC9614539
